# phosphatidylinositol-3,4-bisphosphate binding

Organism: Homo sapiens
Source: Harmonizome dataset GO Molecular Function Annotations 2023
Set type: molecular function
Association: gene-molecular function associations from curated gene annotations
Measurement: association by literature curation

Interacting selectively and non-covalently with phosphatidylinositol-3,4-bisphosphate, a derivative of phosphatidylinositol in which the inositol ring is phosphorylated at the 3' and 4' positions. (Gene Ontology, GO_0043325)

Genes (26):
SESTD1, FCHSD2, ARAP3, HIP1, NCF1, WASHC2C, COMMD1, ZFYVE1, MAPKAP1, MYO1G, PLEKHA1, TTPA, DAPP1, RAG2, ADAP2, HIP1R, PLEK, PHLDA3, PLA2G4E, PLEKHA2, KIF16B, GAB2, OBSCN, ANXA8, AKT1,
PLEKHA4

Link: http://amigo.geneontology.org/amigo/term/GO:0043325
